# dopamine receptor binding (GO:0050780)

Organism: Mus musculus
Source: miEAA, GO Annotations indirect mature

microRNAs (2):
- mmu-miR-190a-5p
- mmu-miR-9-5p
